microRNA set: Slc16a13
Species: Mus musculus
Database: miEAA, NPInter mature

microRNAs (10):
mmu-miR-145a-3p, mmu-miR-145b, mmu-miR-1955-5p, mmu-miR-1956, mmu-miR-22-3p, mmu-miR-24-1-5p, mmu-miR-328-3p, mmu-miR-483-3p, mmu-miR-6240, mmu-miR-872-3p
